Organism: Homo sapiens
Source: Enrichr library Pfam Domains 2019
Set type: genes whose proteins contain a domain or belong to a family
Resource: https://pfam.xfam.org/

Genes (14):
- ARHGAP44 (Rho GTPase activating protein 44)
- AMPH (amphiphysin)
- BIN3 (bridging integrator 3)
- SH3BP1 (SH3 domain binding protein 1)
- SH3GLB2 (SH3 domain containing GRB2 like, endophilin B2)
- DNMBP (dynamin binding protein)
- SH3GL2 (SH3 domain containing GRB2 like 2, endophilin A1)
- SH3GLB1 (SH3 domain containing GRB2 like, endophilin B1)
- SH3GL3 (SH3 domain containing GRB2 like 3, endophilin A3)
- ARHGAP17 (Rho GTPase activating protein 17)
- SH3GL1 (SH3 domain containing GRB2 like 1, endophilin A2)
- BIN2 (bridging integrator 2)
- BIN1 (bridging integrator 1)
- BARGIN

Gene set: BAR
